Gene list: spliceosomal snRNP assembly (GO:0000387)
Species: Danio rerio
Database: FishEnrichr library GO Biological Process 2018
Set type: genes annotated to a Gene Ontology biological process

Genes (16):
rbm22, snrpd3l, aar2, snrpe, coil, gemin4, ddx20, lsm4, snrpd1, snrpd2, snrpd3, prpf6, gemin2, prmt7, prpf8, sart3
